Organism: Homo sapiens
Source: miEAA, NPInter mature

microRNAs (98):
- hsa-miR-1184
- hsa-miR-1197
- hsa-miR-1205
- hsa-miR-1245a
- hsa-miR-1256
- hsa-miR-1271-3p
- hsa-miR-1271-5p
- hsa-miR-128-3p
- hsa-miR-1283
- hsa-miR-1286
- hsa-miR-1301-3p
- hsa-miR-130a-3p
- hsa-miR-130b-3p
- hsa-miR-1324
- hsa-miR-133a-3p
- hsa-miR-133b
- hsa-miR-135b-5p
- hsa-miR-140-3p
- hsa-miR-141-3p
- hsa-miR-142-3p
- hsa-miR-143-3p
- hsa-miR-144-3p
- hsa-miR-16-2-3p
- hsa-miR-17-3p
- hsa-miR-182-3p
- hsa-miR-186-3p
- hsa-miR-187-3p
- hsa-miR-195-3p
- hsa-miR-199a-5p
- hsa-miR-199b-5p
- hsa-miR-202-3p
- hsa-miR-20a-3p
- hsa-miR-2116-3p
- hsa-miR-219a-5p
- hsa-miR-221-3p
- hsa-miR-224-5p
- hsa-miR-23a-3p
- hsa-miR-23b-3p
- hsa-miR-23c
- hsa-miR-26b-3p
- hsa-miR-296-3p
- hsa-miR-29a-5p
- hsa-miR-29b-2-5p
- hsa-miR-300
- hsa-miR-301a-3p
- hsa-miR-301b-3p
- hsa-miR-31-3p
- hsa-miR-3118
- hsa-miR-3167
- hsa-miR-320b
- hsa-miR-320c
- hsa-miR-320d
- hsa-miR-323a-3p
- hsa-miR-324-3p
- hsa-miR-374b-3p
- hsa-miR-374c-5p
- hsa-miR-381-3p
- hsa-miR-382-5p
- hsa-miR-384
- hsa-miR-409-3p
- hsa-miR-409-5p
- hsa-miR-4259
- hsa-miR-4267
- hsa-miR-4276
- hsa-miR-4302
- hsa-miR-4429
- hsa-miR-4770
- hsa-miR-486-3p
- hsa-miR-493-5p
- hsa-miR-495-3p
- hsa-miR-509-3-5p
- hsa-miR-509-3p
- hsa-miR-515-3p
- hsa-miR-519e-3p
- hsa-miR-543
- hsa-miR-5590-3p
- hsa-miR-561-3p
- hsa-miR-5688
- hsa-miR-571
- hsa-miR-574-3p
- hsa-miR-582-3p
- hsa-miR-595
- hsa-miR-600
- hsa-miR-6088
- hsa-miR-618
- hsa-miR-631
- hsa-miR-647
- hsa-miR-648
- hsa-miR-659-3p
- hsa-miR-670-3p
- hsa-miR-7-2-3p
- hsa-miR-802
- hsa-miR-876-3p
- hsa-miR-885-3p
- hsa-miR-96-3p
- hsa-miR-96-5p
- hsa-miR-99a-3p
- hsa-miR-99b-3p

microRNA set: FNTA
